Organism: Homo sapiens
Source: miEAA, MNDR precursor

microRNAs (410):
hsa-mir-378b, hsa-mir-19a, hsa-mir-197, hsa-mir-545, hsa-mir-140, hsa-mir-223, hsa-mir-922, hsa-mir-621, hsa-mir-193a, hsa-mir-611, hsa-mir-15a, hsa-mir-519d, hsa-mir-375, hsa-mir-625, hsa-mir-935, hsa-mir-518c, hsa-mir-629, hsa-mir-183, hsa-mir-26b, hsa-mir-339, hsa-mir-362, hsa-mir-451b, hsa-mir-455, hsa-mir-758, hsa-mir-25,
hsa-mir-4306, hsa-mir-374b, hsa-mir-487a, hsa-mir-572, hsa-mir-760, hsa-mir-507, hsa-mir-484, hsa-mir-215, hsa-mir-885, hsa-mir-93, hsa-mir-3940, hsa-mir-718, hsa-mir-567, hsa-mir-590, hsa-mir-595, hsa-mir-575, hsa-mir-421, hsa-mir-520e, hsa-mir-744, hsa-mir-1290, hsa-mir-411, hsa-mir-1202, hsa-mir-152, hsa-mir-500a, hsa-mir-30d,
hsa-mir-499a, hsa-mir-147a, hsa-mir-18a, hsa-mir-214, hsa-mir-1247, hsa-mir-337, hsa-mir-523, hsa-mir-135b, hsa-mir-146b, hsa-mir-582, hsa-mir-452, hsa-mir-657, hsa-let-7i, hsa-mir-126, hsa-mir-583, hsa-mir-192, hsa-mir-659, hsa-mir-381, hsa-mir-188, hsa-mir-31, hsa-mir-1256, hsa-mir-18b, hsa-mir-636, hsa-mir-519b, hsa-mir-296,
hsa-mir-655, hsa-mir-3151, hsa-mir-548c, hsa-mir-454, hsa-mir-338, hsa-mir-525, hsa-mir-23a, hsa-mir-874, hsa-mir-2861, hsa-mir-382, hsa-mir-217, hsa-mir-340, hsa-mir-624, hsa-mir-449b, hsa-mir-331, hsa-mir-520a, hsa-mir-1305, hsa-mir-1323, hsa-mir-127, hsa-mir-370, hsa-let-7c, hsa-mir-524, hsa-mir-551a, hsa-mir-539, hsa-mir-506,
hsa-mir-95, hsa-mir-520f, hsa-mir-330, hsa-mir-379, hsa-mir-433, hsa-mir-222, hsa-mir-513c, hsa-mir-1271, hsa-mir-130b, hsa-mir-133b, hsa-mir-21, hsa-mir-561, hsa-mir-601, hsa-mir-492, hsa-mir-143, hsa-mir-638, hsa-mir-1183, hsa-mir-571, hsa-mir-642a, hsa-mir-187, hsa-mir-302b, hsa-mir-675, hsa-mir-378h, hsa-mir-490, hsa-mir-378i,
hsa-mir-383, hsa-mir-27b, hsa-mir-564, hsa-mir-451a, hsa-mir-519c, hsa-mir-642b, hsa-mir-361, hsa-mir-149, hsa-mir-182, hsa-mir-1469, hsa-mir-1207, hsa-mir-28, hsa-mir-627, hsa-mir-577, hsa-mir-373, hsa-mir-424, hsa-mir-500b, hsa-mir-1180, hsa-mir-224, hsa-mir-345, hsa-mir-1229, hsa-mir-425, hsa-mir-662, hsa-mir-200a, hsa-mir-485,
hsa-mir-302c, hsa-mir-1275, hsa-mir-367, hsa-mir-544b, hsa-mir-542, hsa-mir-1299, hsa-mir-522, hsa-mir-155, hsa-mir-1227, hsa-mir-145, hsa-mir-1915, hsa-mir-369, hsa-mir-600, hsa-mir-658, hsa-mir-34a, hsa-mir-302e, hsa-mir-769, hsa-mir-377, hsa-mir-449c, hsa-mir-431, hsa-mir-106b, hsa-mir-205, hsa-mir-378c, hsa-mir-513b, hsa-mir-148a,
hsa-mir-181d, hsa-mir-423, hsa-mir-376b, hsa-mir-1236, hsa-mir-592, hsa-mir-596, hsa-mir-617, hsa-mir-195, hsa-mir-605, hsa-mir-1179, hsa-mir-711, hsa-mir-647, hsa-mir-3186, hsa-mir-1909, hsa-mir-612, hsa-mir-635, hsa-mir-190a, hsa-mir-186, hsa-mir-633, hsa-mir-301b, hsa-mir-432, hsa-mir-448, hsa-mir-34c, hsa-mir-548b, hsa-mir-181c,
hsa-mir-144, hsa-mir-574, hsa-mir-320a, hsa-mir-503, hsa-mir-422a, hsa-mir-150, hsa-mir-3163, hsa-mir-378g, hsa-mir-376c, hsa-mir-671, hsa-mir-323a, hsa-mir-323b, hsa-mir-302d, hsa-mir-33a, hsa-mir-297, hsa-mir-569, hsa-mir-1303, hsa-mir-593, hsa-mir-326, hsa-mir-615, hsa-mir-1245b, hsa-mir-30a, hsa-mir-193b, hsa-mir-33b, hsa-mir-374a,
hsa-mir-661, hsa-mir-342, hsa-mir-300, hsa-mir-483, hsa-mir-1273c, hsa-mir-519e, hsa-mir-1287, hsa-mir-570, hsa-mir-632, hsa-mir-504, hsa-mir-628, hsa-mir-208b, hsa-mir-652, hsa-mir-1246, hsa-mir-221, hsa-mir-1296, hsa-mir-1258, hsa-mir-527, hsa-mir-23b, hsa-mir-365a, hsa-mir-335, hsa-mir-518f, hsa-mir-363, hsa-mir-3148, hsa-mir-552,
hsa-mir-1245a, hsa-mir-10a, hsa-mir-325, hsa-mir-185, hsa-mir-139, hsa-mir-154, hsa-mir-520d, hsa-mir-520g, hsa-mir-34b, hsa-mir-648, hsa-mir-125a, hsa-let-7g, hsa-mir-99a, hsa-mir-488, hsa-mir-30e, hsa-mir-3196, hsa-mir-493, hsa-mir-302f, hsa-mir-328, hsa-mir-520h, hsa-mir-122, hsa-mir-1228, hsa-mir-216a, hsa-mir-216b, hsa-mir-372,
hsa-mir-766, hsa-mir-1286, hsa-mir-92b, hsa-mir-378a, hsa-mir-134, hsa-mir-429, hsa-mir-610, hsa-let-7e, hsa-mir-614, hsa-mir-190b, hsa-mir-520c, hsa-mir-324, hsa-mir-622, hsa-mir-148b, hsa-mir-660, hsa-mir-199b, hsa-mir-489, hsa-mir-96, hsa-mir-29a, hsa-mir-132, hsa-mir-767, hsa-mir-371a, hsa-mir-409, hsa-mir-210, hsa-mir-517c,
hsa-mir-510, hsa-mir-1224, hsa-mir-410, hsa-mir-191, hsa-mir-942, hsa-mir-302a, hsa-mir-508, hsa-mir-495, hsa-mir-15b, hsa-mir-532, hsa-mir-505, hsa-mir-608, hsa-mir-498, hsa-mir-589, hsa-mir-1827, hsa-mir-944, hsa-mir-378e, hsa-mir-502, hsa-mir-1293, hsa-mir-202, hsa-mir-196b, hsa-mir-32, hsa-mir-378f, hsa-mir-151b, hsa-mir-1249,
hsa-mir-584, hsa-mir-107, hsa-mir-518b, hsa-mir-640, hsa-mir-2355, hsa-mir-526b, hsa-mir-1301, hsa-mir-557, hsa-mir-650, hsa-mir-663b, hsa-mir-320e, hsa-mir-147b, hsa-mir-141, hsa-mir-29c, hsa-mir-1322, hsa-mir-511, hsa-mir-1234, hsa-mir-17, hsa-mir-2110, hsa-mir-518e, hsa-mir-1471, hsa-mir-10b, hsa-mir-1181, hsa-mir-449a, hsa-mir-301a,
hsa-mir-299, hsa-mir-208a, hsa-mir-20b, hsa-mir-142, hsa-mir-641, hsa-mir-211, hsa-mir-30b, hsa-mir-365b, hsa-mir-616, hsa-mir-1231, hsa-mir-200c, hsa-mir-384, hsa-mir-27a, hsa-mir-637, hsa-mir-99b, hsa-mir-938, hsa-mir-1260a, hsa-mir-198, hsa-mir-663a, hsa-mir-602, hsa-mir-20a, hsa-mir-499b, hsa-mir-22, hsa-mir-933, hsa-mir-487b,
hsa-mir-708, hsa-mir-654, hsa-mir-98, hsa-mir-204, hsa-mir-136, hsa-mir-4257, hsa-let-7d, hsa-mir-494, hsa-mir-646, hsa-mir-106a, hsa-mir-151a, hsa-mir-598, hsa-mir-599, hsa-mir-497, hsa-mir-212, hsa-mir-619, hsa-mir-591, hsa-mir-491, hsa-mir-873, hsa-mir-544a, hsa-mir-1266, hsa-mir-520b, hsa-mir-130a, hsa-mir-630, hsa-mir-603,
hsa-mir-765, hsa-mir-668, hsa-mir-100, hsa-mir-501, hsa-mir-298, hsa-mir-450b, hsa-mir-517a, hsa-mir-1297, hsa-mir-200b, hsa-mir-346

microRNA set: Gerstmann-straussler-scheinker disease
